fin fold pectoral fin bud
Danio rerio, Alliance of Genome Resources curated wild-type expression

Fin fold of the pectoral fin bud, resulting from mesenchyme migration into the apical fold.

Identifier: ZFA:0005316
Parent terms: is a anatomical entity; is a multi-tissue structure; part of pectoral fin bud
Aspect: zebrafish anatomy

Genes expressed here (67):
- and1 (actinodin1): (Hatching:Long-pec, RNA in situ) PMID:41885168
- and2 (actinodin2): (Hatching:Long-pec, RNA in situ) PMID:41885168
- angptl6 (angiopoietin like 6): (Hatching:Long-pec, RNA in situ); (Pharyngula:High-pec, RNA in situ)
- angptl7 (angiopoietin like 7): (Pharyngula:High-pec, RNA in situ); (Hatching:Long-pec, RNA in situ)
- apoeb (apolipoprotein Eb): (Hatching:Long-pec, RNA in situ); (Pharyngula:High-pec, RNA in situ)
- arhgap29b (Rho GTPase activating protein 29b): (Hatching:Long-pec, RNA in situ); (Pharyngula:High-pec, RNA in situ)
- arl4ca (ARF like GTPase 4Ca): (Hatching:Long-pec, RNA in situ); (Pharyngula:High-pec, RNA in situ)
- bambia (BMP and activin membrane bound inhibitor a): (Pharyngula:High-pec, RNA in situ); (Hatching:Long-pec, RNA in situ)
- bgnb (biglycan b): (Pharyngula:High-pec, RNA in situ); (Hatching:Long-pec, RNA in situ)
- bmp2b (bone morphogenetic protein 2b): (Hatching:Long-pec, RNA in situ) PMID:10518498
- bmp4 (bone morphogenetic protein 4): (Hatching:Long-pec, RNA in situ) PMID:12223419; (Hatching:Long-pec, RNA in situ) PMID:24858471
- capns1a (calpain, small subunit 1 a): (Hatching:Long-pec, RNA in situ); (Pharyngula:High-pec, RNA in situ)
- chsy1 (chondroitin sulfate synthase 1): (Hatching:Long-pec, RNA in situ); (Pharyngula:High-pec, RNA in situ)
- col14a1a (collagen, type XIV, alpha 1a): (Pharyngula:High-pec, RNA in situ); (Hatching:Long-pec, immunohistochemistry) PMID:23325806; 2 more
- col2a1b (collagen, type II, alpha 1b): (Hatching:Long-pec, RNA in situ) PMID:21420398
- cyp1a (cytochrome P450, family 1, subfamily A): (Hatching:Long-pec, RNA in situ); (Pharyngula:High-pec, RNA in situ)
- dlx2a (distal-less homeobox 2a): (Hatching:Long-pec, RNA in situ) PMID:10518498; (Hatching:Long-pec, RNA in situ) PMID:15689370; 2 more
- dlx5a (distal-less homeobox 5a): (Hatching:Long-pec, RNA in situ) PMID:24858471; (Hatching:Long-pec, RNA in situ); 2 more
- ecm2 (extracellular matrix protein 2, female organ and adipocyte specific): (Hatching:Long-pec, RNA in situ); (Pharyngula:High-pec, RNA in situ)
- emilin2a (elastin microfibril interfacer 2a): (Hatching:Long-pec, RNA in situ) PMID:18095348
- en1a (engrailed homeobox 1a): (Hatching:Long-pec, RNA in situ) PMID:10518498
- epcam (epithelial cell adhesion molecule): (Hatching:Long-pec, RNA in situ); (Pharyngula:High-pec, RNA in situ)
- fgf16 (fibroblast growth factor 16): (Hatching:Long-pec, RNA in situ) PMID:25255084
- fgf24 (fibroblast growth factor 24): (Hatching:Long-pec, RNA in situ) PMID:16949569; (Hatching:Long-pec, RNA in situ) PMID:19562753; 1 more
- fgf4 (fibroblast growth factor 4): (Hatching:Long-pec, RNA in situ) PMID:25255084
- fgf8a (fibroblast growth factor 8a): (Hatching:Long-pec, RNA in situ) PMID:18095348; (Hatching:Long-pec, RNA in situ) PMID:10518498; 6 more
- fibinb (fin bud initiation factor b): (Pharyngula:High-pec, RNA in situ); (Hatching:Long-pec, RNA in situ)
- fras1 (Fraser extracellular matrix complex subunit 1): (Hatching:Long-pec, RNA in situ) PMID:20419147
- frem1a (Fras1 related extracellular matrix 1a): (Hatching:Long-pec, RNA in situ) PMID:20419147
- frem2a (FRAS1 related extracellular matrix 2a): (Hatching:Long-pec, RNA in situ) PMID:20419147
- fstl1a (follistatin like 1a): (Hatching:Long-pec, RNA in situ) PMID:16890217
- gdf6a (growth differentiation factor 6a): (Pharyngula:High-pec, RNA in situ); (Hatching:Long-pec, RNA in situ)
- gja1b (gap junction protein alpha 1b): (Hatching:Long-pec, RNA in situ) PMID:15895415
- gpd2 (glycerol-3-phosphate dehydrogenase 2 (mitochondrial)): (Hatching:Long-pec, RNA in situ); (Pharyngula:High-pec, RNA in situ)
- grna (granulin a): (Hatching:Long-pec, RNA in situ) PMID:16277664
- grnb (granulin b): (Hatching:Long-pec, RNA in situ) PMID:16277664
- hapln3 (hyaluronan and proteoglycan link protein 3): (Hatching:Long-pec, RNA in situ); (Pharyngula:High-pec, RNA in situ)
- hgd (homogentisate 1,2-dioxygenase): (Hatching:Long-pec, RNA in situ); (Pharyngula:High-pec, RNA in situ)
- hs3st3b1a (heparan sulfate-glucosamine 3-sulfotransferase 3B1a): (Hatching:Long-pec, RNA in situ) PMID:17075882
- hs3st3b1b (heparan sulfate-glucosamine 3-sulfotransferase 3B1b): (Hatching:Long-pec, RNA in situ) PMID:17075882
- im:7150988 (im:7150988): (Pharyngula:High-pec, RNA in situ); (Hatching:Long-pec, RNA in situ)
- krt99 (keratin 99): (Hatching:Long-pec, RNA in situ); (Pharyngula:High-pec, RNA in situ)
- lama5 (laminin subunit alpha 5): (Hatching:Long-pec, RNA in situ); (Pharyngula:High-pec, RNA in situ)
- lamb1a (laminin subunit beta 1a): (Pharyngula:High-pec, RNA in situ); (Hatching:Long-pec, RNA in situ)
- lhfpl6 (LHFPL tetraspan subfamily member 6): (Pharyngula:High-pec, RNA in situ); (Hatching:Long-pec, RNA in situ)
- msx1b (muscle segment homeobox 1b): (Hatching:Long-pec, RNA in situ) PMID:24858471; (Hatching:Long-pec, RNA in situ) PMID:7768177
- msx2a (muscle segment homeobox 2a): (Hatching:Long-pec, RNA in situ); (Hatching:Long-pec, RNA in situ) PMID:7768177; 1 more
- msx2b (muscle segment homeobox 2b): (Pharyngula:High-pec, RNA in situ); (Hatching:Long-pec, RNA in situ)
- msx3 (muscle segment homeobox 3): (Hatching:Long-pec, RNA in situ) PMID:7768177
- mxra5b (matrix-remodelling associated 5b): (Hatching:Long-pec, RNA in situ); (Pharyngula:High-pec, RNA in situ)
- nid2a (nidogen 2a (osteonidogen)): (Pharyngula:High-pec, RNA in situ); (Hatching:Long-pec, RNA in situ)
- ogna (osteoglycin, paralog a): (Pharyngula:High-pec, RNA in situ); (Hatching:Long-pec, RNA in situ)
- papss2b (3'-phosphoadenosine 5'-phosphosulfate synthase 2b): (Hatching:Long-pec, RNA in situ); (Pharyngula:High-pec, RNA in situ)
- plekhh1 (pleckstrin homology, MyTH4 and FERM domain containing H1): (Pharyngula:High-pec, RNA in situ); (Hatching:Long-pec, RNA in situ)
- prdm1a (PR domain containing 1a, with ZNF domain): (Hatching:Long-pec, RNA in situ) PMID:37083955; (Hatching:Long-pec, RNA in situ) PMID:16949569; 2 more
- sall1a (spalt-like transcription factor 1a): (Hatching:Long-pec, RNA in situ) PMID:12590351
- sb:cb653 (sb:cb653): (Hatching:Long-pec, RNA in situ); (Pharyngula:High-pec, RNA in situ)
- sb:cb846 (sb:cb846): (Hatching:Long-pec, RNA in situ); (Pharyngula:High-pec, RNA in situ)
- selenof (selenoprotein F): (Hatching:Long-pec, RNA in situ); (Pharyngula:High-pec, RNA in situ)
- sp8a (sp8 transcription factor a): (Pharyngula:High-pec, RNA in situ); (Hatching:Long-pec, RNA in situ)
- sparc (secreted protein, acidic, cysteine-rich (osteonectin)): (Hatching:Long-pec, RNA in situ); (Pharyngula:High-pec, RNA in situ)
- spint1a (serine peptidase inhibitor, Kunitz type 1 a): (Hatching:Long-pec, RNA in situ); (Pharyngula:High-pec, RNA in situ)
- tcf7 (transcription factor 7): (Hatching:Long-pec, RNA in situ) PMID:18065431
- tfap2a (transcription factor AP-2 alpha): (Hatching:Long-pec, RNA in situ) PMID:15944192
- unc5b (unc-5 netrin receptor B): (Hatching:Long-pec, RNA in situ); (Pharyngula:High-pec, RNA in situ)
- zgc:66479 (zgc:66479): (Pharyngula:High-pec, RNA in situ); (Hatching:Long-pec, RNA in situ)
- zic2a (zic family member 2 (odd-paired homolog, Drosophila), a): (Hatching:Long-pec, RNA in situ); (Pharyngula:High-pec, RNA in situ)
